Organism: Homo sapiens
Source: miEAA, miRPathDB GO Biological process mature

microRNAs (4):
- hsa-miR-126-3p
- hsa-miR-184
- hsa-miR-29b-3p
- hsa-miR-422a

microRNA set: cellular polysaccharide biosynthetic process
